Organism: Mus musculus
Source: Enrichr library Allen Brain Atlas
Set type: genes expressed above or below the brain average in a brain structure
Resource: http://www.brain-map.org/

Up-regulated or higher (301):
Zbtb45, Fat3, Cetn1, Srpx, Asap2, Flrt1, Slc1a4, Svop, Fbxl2, C17ORF75, Sh2d3c, Eif2b5, Ptn, ZNF688, Tex28, Ss18l2, Atrx, Chd1l, Kif5c, Pef1, Amigo1, Htatip2, Vapa, Slc61a1, Smc6,
Rab39b, Fgf4, Tmem121, Dyrk2, Cdh10, Ly9, Acvr1b, Trak2, Susd5, Tmeff1, Agmo, Apbb3, Vps13a, C4ORF46, Nubp1, Tmem63c, Poldip2, Pcdha6, Aldh1a3, Rp1l1, Gstm3, Ift54, Pak5, Cdca8, Ostm1,
Septin1, Cpne8, Tmem238, Crkl, Cyp17a1, Gspt2, Cdh12, Bdkrb1, Wdr48, Ros1, Nacc1, Mrpl48, Fhip2a, Thap7, Ogfod2, Dusp3, Msl3, Fyb1, C15ORF39, Arhgap32, Ffar3, Evi5, Zfp287, Piwil2, Abhd14a,
Kcna6, Myl4, Nectin3, Gins1, C17ORF59, Imp3, Smyd3, Sytl2, Leng9, Dusp9, Adgrf1, Dact2, Slc30a5, Kcnq5, KIAA1715, Smpd1, Cdc37l1, Fam117b, Hlx, Ppm1k, Bmf, Pak4, Tjp1, Sec24c, Xpnpep1,
Tmem151a, Ephb6, Ulk3, Slc50a1, Cenpi, Gpr55, Smndc1, Tyrobp, Dpp3, Fbxl12, Shbg, Ckap5, Yipf1, Ttll11, S1pr3, Bnipl, Tubgcp6, Tada3, Rnf186, Susd4, Egfl7, Rptor, Antxrl, Map3k10, Gipc1,
Tmem14a, Nectin1, Zfyve21, Mb, C12ORF45, Creg2, Stap1, Dpy19l1, Babam2, Il1rapl2, Dnase1l2, Stard8, Polr3h, Nanog, Ccl5, Gtf3a, Snw1, Triap1, H1f3, Naa25, Lmln, Pdlim7, Ipo5, Bcas2, Rbm18,
Cdc26, C9ORF41, Nlgn1, Gnl2, Tmem45a, Echdc1, St6gal2, Doc2a, Gfra2, Zfp637, Ncf4, Opcml, Ubtd2, Fubp3, Nt5c, Mif4gd, Safb, ZNF91, Fhod3, Kcnn4, Psma1, Zfp647, Shisa5, Slc30a8, Vps4b,
Slpi, Afap1l1, Dpf1, Cux2, Nphp1, Gba2, Irf2, Lman1, Slfn5, Smyd5, Morn1, Tnnc1, Med11, Tesk1, Tgfb1, Cd2ap, Dsg3, Gadl1, Meis3, Kcnb2, Insm2, Sec61a2, Pnlip, Cggbp1, Dkkl1,
Nol4, Snupn, Pmepa1, Bsdc1, Amt, Mical3, Carmil2, Baiap2l2, Txn2, Sh3bgrl3, Usp12, Gnb1l, Mst1r, Sag, Itsn2, Pusl1, C19ORF68, CXORF23, Wipi2, Mphosph9, Atl1, Mbip, Nlrc3, Lactb2, Capn5,
Casc3, C19ORF57, Dr1, Bsn, Ttc13, Zfp143, Sgsm3, Ltk, Nudt18, Sft2d1, Tnfrsf11a, Rbbp9, Prex1, Arpp19, Tsn, Taf15, Actr8, Gins2, Prss50, Wwc1, Adamts9, Cnga1, Prdm1, Nadk, Oxa1l,
Egr4, Cd3g, Naif1, Oxsm, Cdk2ap2, Snrpd3, Zfp280d, Scamp3, Hspbp1, Ctnna2, Secisbp2l, C15ORF40, Mras, Ube2d1, Hoxc12, Fbxo41, Crbn, Smurf2, ZNF43, RNF113A, Rab33a, Usp14, Kcnv1, Gatad2b, Zfp771,
Nsd3, Dclre1c, Tecpr2, Sfxn3, Gnl1, Bltp3b, Snx13, Pmpca, Tmed9, C17ORF96, Pcnp, Grk6, Zfp260, Specc1l, Selp, Or5i1, Rnf114, Noazfp, Slc9a9, Raph1, Pold1, Sec11a, Wnt10a, Hgf, Kcng2,
Cadm2

Down-regulated or lower (300):
Kcnj13, Calb2, Dtna, Kcnj10, Gdpd2, Vwf, Slc41a3, Nrf1, Abhd4, Slc9a7, Smtn, Entpd6, Alox5ap, Nr2e3, Slc18a1, Tbkbp1, Slc45a3, Aspa, Aldoc, Arhgap24, Slc4a2, Btn1a1, Edaradd, Slc5a3, CYP2J2,
C11ORF53, Dlk1, Fbln1, Sdc2, Endod1, Chst2, Vwa1, Rps24, Knl1, Nlrp5, Ncoa4, Sema3b, Oprm1, Agpat2, Rnf185, Baiap3, Fgl1, Tbrg4, Myo1f, Opalin, Nts, Ebf3, UGT1A3, Fbln7, Isoc1,
Tmem63a, Glo1, Slc17a2, Slc17a6, Id4, Sema6a, Ptgds, Bcan, Ndrg1, Commd5, Slc29a1, Rab30, Pcsk6, Med31, Dpysl4, Qki, Ltbp3, Htr2c, Tbc1d4, Rcbtb2, Ttll3, Kcnj16, Arhgef10, Rcl1, Cstb,
Mmel1, Baz2b, Timm50, Gjc3, Nipsnap3a, Btd, Icos, Osbpl9, Lias, Lamb2, Acsbg1, Slc22a6, Sox10, Tead2, Lrig1, Cd274, Lrrc69, Cldn11, Crygc, Csrp1, Fgfr1, Slc6a9, Nr4a2, Plp1, Nfkbie,
Rcan3, Ccdc137, Col5a2, Fam199x, Hepacam, Sass6, Cideb, Plxnc1, Usp16, Pnck, Lgals8, Cep290, Aqp4, Rhog, Kif5b, Sema6d, Ak8, Zdhhc20, UGT2B28, Tspan2, Mgarp, Cenpq, Ret, Ankfn1, Mpnd,
Cul7, Atp4a, Naga, Plekhh1, Aldh1a2, Irag1, Tulp4, Pdk4, Cp, Usp54, Nr1h3, Cdkn2d, Eci2, Grb10, Ciao1, Marchf2, Exosc3, Cachd1, Necab2, Slc38a1, Elovl5, Zbtb20, Pigp, Pofut2, C1ql2,
Cfap65, G3bp1, Tacr3, Ankrd35, Slc2a5, Lat, S100a16, Arrdc3, Cav1, Gab1, Mag, Aldh18a1, Creb5, Ecel1, Sparc, Inpp4b, Ttc39a, Qdpr, Gatm, Pmp22, Ddx31, Nxph4, Olfml1, Foxd3, Tpp1,
Raf1, Slc4a4, Msto1, Nup43, Gmps, Rec8, Lmbr1l, Ctps1, Fnta, Spon2, Clrn3, Unc5b, Cd81, Tbck, Olig1, Osgin1, Slc8a3, Glul, Lmo1, Plcd4, Pnpla2, Calcr, Rab31, Carhsp1, Dbi,
Abhd3, Pla2g7, Col9a1, Gpr137, Lrsam1, Cmtm5, Sox13, Ca2, Prrx2, Aktip, Catsperb, Astl, Zfhx3, Ece2, Mobp, Slc38a4, Mbp, Clcn5, Tmem125, Pnpo, Nudt1, Fam76b, Gkap1, Daam2, Katna1,
Tanc1, Cryab, Prelp, Atp5pf, Dgka, Sdc4, KIAA0020, Slc16a6, Spry1, Tmem205, Ift52, Aox1, C14ORF37, Zfp423, Gltp, Pacs2, Krt25, Pard3, Hopx, Selenop, Optn, Fam178b, Ppcs, Il17rb, Wnt1,
Reep3, Cd74, Gpr108, Mtrr, Ccdc78, Gckr, Eml6, Galr1, Abat, Gphn, Lrrc42, Aimp2, Tppp3, Crtap, Gfap, Calml4, Sema4g, Hspb8, Abcc2, Zfp521, Map2k6, Galnt1, Wscd1, Cartpt, Trim59,
Peg10, Mylk, Blmh, Nfe2l3, Znhit6, Ngb, Mrpl35, Yars1, Vav1, Fa2h, Drd2, Pycr3, Adamts1, Mog, Clic6, Tmem176a, Rhod, Gfi1b, Gfra1, Orc3, Dpm3, Slc36a4, Slc44a1, Kctd9, Slc6a11

Gene set: Secondary motor area, layer 5
